Organism: Mus musculus
Source: miEAA, GO Annotations indirect mature

microRNAs (1):
- mmu-miR-320-3p

microRNA set: alkaloid metabolic process (GO:0009820)
